Organism: Homo sapiens
Source: ChEA3 tissue library, lymphatic
Content: genes co-expressed with the factor in samples of this tissue

Co-expressed genes (300):
PDPK2P, RP11-611O2.3, AC010980.2, BMS1P4, PSPC1P1, RP11-55J15.2, ZFP90, HCG27, AC004381.8, CCDC150P1, LRRC37BP1, AF011889.5, STRIP1, CTD-2666L21.1, RP11-504P24.3, RP11-50E11.2, GPR79P, ALX3, RNY4P13, RBBP4P2, KCNJ13, XX-FW81066F1.2, PDZK1P1, CCDC196, C16orf82,
RP11-23J9.6, PPP1R2P1, AC010547.9, RPS21P4, OR2C3, RP11-382B18.5, AC093642.5, ANKRD20A5P, MRPL35P3, AC016582.2, RP11-505K9.4, RP11-458D21.5, CST13P, AC009120.3, RP11-402G3.3, GLUD1P2, RP13-33H18.1, LINC00674, NUPR2, RP11-23J9.7, RPL23AP87, RP11-756A22.7, OR5BK1P, POLR1HASP, PFN1P3,
ERVMER34-1, TUBA3C, CXorf51B, SEC22B, RP11-262H14.11, RP11-295P9.13, CCDC192, INHCAP, CCDC180, RP11-453E17.3, XXBAC-BPG32J3.20, PPP1R2, ZNF518A, RP11-104G3.2, DEFB109D, SMURF2P1, RP11-84A14.6, RPL23AP34, AC096579.13, TPTE, RP5-937E21.8, CATSPERZ, SCAMP1, RP11-407P15.1, TRGV1,
PKD1L3, PFN1P6, SEPTIN14P19, AC007875.2, CSPG4P5, RP11-574E24.3, ADAM7, H2BC1, MATN1, AC000095.12, VPS11, HSFY2, RP11-111F5.5, SDHAP1, ADAM20P1, CD99P1, RP11-403I13.9, PARGP1, HCG22, RP11-403I13.4, RP11-69H7.2, ANKRD18CP, GNRHR, RP3-461F17.3, GS1-259H13.13,
LINC00680, BMS1, ZBTB45P1, TRPC5OS, SERGEF, ESRRAP2, PPP1R2B, RP11-141C7.2, RP11-27I1.4, CCDC200, RP11-43F13.1, ALG1L2, RP11-402G3.5, SUGT1, LRRC7, AC005779.2, BMS1P7, TSSK1B, DCP1A, ULK4P2, NPPA, ADRB3, RP11-795F19.5, E2F4, RP11-690I21.3,
ABHD16A, FER1L5, CASP8AP2, SLC30A5, MICE, CSNK1G1, INCA1, RP11-894J14.5, RP11-1223D19.1, RP11-343C2.7, RP11-495P10.10, PFN1P4, SUGT1P1, RP3-511B24.5, AC007272.3, NBPF1, SUGT1P3, PDXDC1, PRM2, ST3GAL1P1, RP11-763B22.3, PAIP2, RP11-369J21.13, RP11-108M9.5, TMC3,
SRP54-AS1, RP11-113D6.10, RP11-6L6.2, OR7E47P, WASHC2EP, CSPG4P10, RPL23AP53, RFX4, ARMH4, CSPG4P11, RP13-210D15.9, SMIM2, HLA-L, TUBA3E, RP11-128B16.5, TSTD3P, LA16C-306E5.2, GCSHP3, PDPR, AC068279.3, TMEM191C, CTD-2547E10.6, PARG, RPL23AP1, RP1-37E16.12,
RP11-322N21.2, SYNJ2BP-COX16, RP11-123K3.4, KIF27, NOL12, ATE1OSP, RP11-6B6.3, TPTE2P2, ZNF705EP, PDXDC2P, RAB28P5, ZNF550, RP11-249L12.1, RP11-266K4.1, RP4-614O4.11, NKX6-2, INSL6, GFOD3P, RP3-465N24.5, RP11-236F9.2, AC213203.1, DEFB109B, AC025263.3, RP11-343C2.9, R3HDM2,
SULT1A2, RP11-113C12.4, C6orf47, C10orf143, CTD-2313N18.7, GAPDHS, VMA12, RP1-172N19.1, RFPL3S, RP11-303G3.6, TMEM191A, NR2E3, RNASE11, NBPF5P, RP11-392E22.5, CH17-472G23.2, NKAPP1, ZCCHC18, DET1, BMS1P2, CCDC197, BMS1P3, UBXN8, PGBD4P3, MRPS31P4,
AC092651.1, PRSS51, CC2D2B, RP11-15H20.8, RP11-145E5.5, ENPP7P1, GS1-114I9.3, FBXO24, ZDHHC4, GS1-600G8.4, KCTD11, AGAP5, EIF4ENIF1, CYP4F25P, MIPEPP3, RP11-496H1.1, PFN1P8, CR848007.2, TMEM260, POLDIP2, ERICH6, DNAAF4, RP1-302G2.5, CH17-270A2.2, RP11-177B4.1,
CDIPTOSP, RP11-73B2.6, BRD3OS, TRIM26BP, PDPK1, RP11-74M13.5, FAM238A, TMEM191B, HAPSTR1, SPNS1, CAPN3, MISFA, RP11-353N4.5, SLC71A3P, BBOF1, OR2A1, MDP1, FAM236A, RP1-283E3.4, DCAF8L2, H3P4, MGAT2, SMIM10L2B, BP-2171C21.2, CT83,
TP53TG3D, RP11-885B4.2, CFAP99, TRGV2, FIGNL2, REP15, RP11-697N18.3, CTB-161M19.2, ACYP2, BRI3BP, UBE2Q2P1, RP13-512J5.1, TDH, AC008132.13, RP11-723O4.3, MRPS31P5, AC023908.1, CH17-478G19.2, RP11-244E17.1, ROCK1, RP11-553K23.2, TAS2R1, OR7E38P, TZMP1, GOLGA8M

Transcription factor: ZNF761 (zinc finger protein 761)
